Organism: Homo sapiens
Source: Enrichr library Jensen COMPARTMENTS
Set type: proteins located in a subcellular compartment
Resource: http://compartments.jensenlab.org/

Genes (94):
PATL1, UBN1, RPAIN, BLM, SUMO1, TP53, MAGEA2B, SP140, ZMYM2, RGS14, MAX, SMC6, BMAL1, TDG, TOPORS, TP53INP2, ATRX, DAXX, SKI, MORC3, PIAS2, CIITA, TRIM8, LRCH4, NBN,
UBE2I, TRIM27, TOPBP1, NSMCE2, EIF4ENIF1, NR2C1, CHFR, RNF6, RAD51, SP3, WDFY3, ELF4, HIPK1, EIF3E, RNF4, PTEN, PPARGC1A, HSF1, SATB1, RPA1, MLIP, SUMO3, SIRT1, PML, TRIM16,
CHEK2, RFWD3, TOP3A, PARK7, SMC5, KLHL20, NFE2, PIAS1, RB1, TDP2, HIRA, HIPK3, SQSTM1, SUMO2, N4BP1, ATR, TP53INP1, PIAS4, ZNF451, RPA2, AKAP8L, ANKRD2, SKIL, SENP2, MKNK2,
KAT6A, ZBTB16, SPTBN4, MTOR, TCF7L2, USP7, SP100, DAPK3, TENM2, CDK9, RDM1, MAGEA2, TERT, THAP1, HIPK2, IKBKE, MAPK7, ISG20, CIART

Set: PML body
